Organism: Homo sapiens
Source: Harmonizome dataset DisGeNET Gene-Phenotype Associations
Set type: phenotype
Association: gene-phenotype associations curated from genetic association studies
Measurement: genetic association by data aggregation from genome-wide association and other genetic association studies

Genes (41):
- AP4E1 (adaptor related protein complex 4 subunit epsilon 1)
- CHD3 (chromodomain helicase DNA binding protein 3)
- CNTNAP2 (contactin associated protein 2)
- CSF2 (colony stimulating factor 2)
- CYP17A1 (cytochrome P450 family 17 subfamily A member 1)
- CYP19A1 (cytochrome P450 family 19 subfamily A member 1)
- DLD (dihydrolipoamide dehydrogenase)
- DPAGT1 (dolichyl-phosphate N-acetylglucosaminephosphotransferase 1)
- DRD1 (dopamine receptor D1)
- DRD2 (dopamine receptor D2)
- EBPL (EBP like)
- ELK3 (ETS transcription factor ELK3)
- FOXP2 (forkhead box P2)
- GNPTAB (N-acetylglucosamine-1-phosphate transferase subunits alpha and beta)
- GNPTG (N-acetylglucosamine-1-phosphate transferase subunit gamma)
- GPER1 (G protein-coupled estrogen receptor 1)
- GRIN2B (glutamate ionotropic receptor NMDA type subunit 2B)
- INA (internexin neuronal intermediate filament protein alpha)
- JAG1 (jagged canonical Notch ligand 1)
- LAMC2 (laminin subunit gamma 2)
- LMLN (leishmanolysin like peptidase)
- LRP2 (LDL receptor related protein 2)
- MAPT (microtubule associated protein tau)
- MCF2L (MCF.2 cell line derived transforming sequence like)
- MSMB (microseminoprotein beta)
- MST1 (macrophage stimulating 1)
- NAGPA (N-acetylglucosamine-1-phosphodiester alpha-N-acetylglucosaminidase)
- NEFH (neurofilament heavy chain)
- PCSK7 (proprotein convertase subtilisin/kexin type 7)
- POMC (proopiomelanocortin)
- PTGDS (prostaglandin D2 synthase)
- PYCARD (PYD and CARD domain containing)
- RHCE (Rh blood group CcEe antigens)
- SCYL1 (SCY1 like pseudokinase 1)
- SHBG (sex hormone binding globulin)
- SLC26A4 (solute carrier family 26 member 4)
- SLC6A3 (solute carrier family 6 member 3)
- SOCS3 (suppressor of cytokine signaling 3)
- SOCS6 (suppressor of cytokine signaling 6)
- TMPRSS13 (transmembrane serine protease 13)
- TYMS (thymidylate synthetase)

Gene list: Stuttering
An articulation disorder characterized by involuntary sound repetition and disruption or blocking of speech. (Human Disease Ontology, DOID_0060243)
Link: https://www.disgenet.org/browser/0/1/0/C0751527
